Gene list: ERBB2
Organism: Homo sapiens
Source: Enrichr library KEA 2015
Set type: substrates of a kinase
Resource: http://amp.pharm.mssm.edu/Enrichr

Genes (17):
- ERBB3 (erb-b2 receptor tyrosine kinase 3)
- IRS2 (insulin receptor substrate 2)
- SEC24B (SEC24 homolog B, COPII component)
- DLG4 (discs large MAGUK scaffold protein 4)
- CTNNB1 (catenin beta 1)
- EPHB2 (EPH receptor B2)
- EGFR (epidermal growth factor receptor)
- PLXNB1 (plexin B1)
- NTRK1 (neurotrophic receptor tyrosine kinase 1)
- PTPRE (protein tyrosine phosphatase receptor type E)
- ERBB2 (erb-b2 receptor tyrosine kinase 2)
- DOCK7 (dedicator of cytokinesis 7)
- PDLIM1 (PDZ and LIM domain 1)
- FYB1 (FYN binding protein 1)
- CDK1 (cyclin dependent kinase 1)
- EPB41 (erythrocyte membrane protein band 4.1)
- TSC2 (TSC complex subunit 2)
